polkadots
Canis lupus familiaris, Gene Ontology annotations

A punctate, filamentous structure composed of Bcl10 that appears in the cytoplasm of T-cells shortly after T-cell receptor stimulation. Polkadots stands for Punctate Oligomeric Killing and Activating DOmains Transducing Signals.

Identifier: GO:0002096
Parent terms: is a protein-containing complex; part of cytoplasm
Aspect: cellular component
Evidence codes: IEA electronic annotation

Genes annotated directly (2):
- MALT1 (MALT1 paracaspase): part of, IEA
- BCL10 (BCL10 immune signaling adaptor): part of, IEA
